Organism: Macaca mulatta
Source: Gene Ontology annotations
Aspect: biological process
Evidence codes: IEA electronic annotation

Genes annotated directly (1):
- SIX2 (SIX homeobox 2): involved in, IEA

GO term: mesenchymal stem cell maintenance involved in nephron morphogenesis
The process in which an organism retains a population of mesenchymal stem cells that contributes to the shaping of a nephron. A mesenchymal stem cell is a cell that retains the ability to divide and proliferate throughout life to provide progenitor cells that can differentiate into specialized mesenchymal cells.
Identifier: GO:0072038
Parent terms: is a somatic stem cell population maintenance; part of nephron morphogenesis
